Organism: Mus musculus
Source: Gene Ontology annotations
Aspect: biological process
Evidence codes: IDA direct assay; IEA electronic annotation; IMP mutant phenotype; ISO sequence orthology

Genes annotated directly (17):
- Med1 (mediator complex subunit 1): acts upstream of or within, IMP PMID:17438330
- Creb1 (cAMP responsive element binding protein 1): acts upstream of or within, IDA PMID:21072211
- Gclm (glutamate-cysteine ligase, modifier subunit): involved in, IEA
- Rela (Rela proto-oncogene, NFKB subunit): acts upstream of or within, IDA PMID:21072211
- Casr (calcium-sensing receptor): involved in, IEA
- Hgf: involved in, IEA; ISO
- Appl2 (adaptor protein, phosphotyrosine interaction, PH domain and leucine zipper containing 2): involved in, IMP PMID:26445298; IEA
- Vil1 (villin 1): involved in, IDA PMID:12937273
- Gclc (glutamate-cysteine ligase, catalytic subunit): involved in, IEA
- Lgmn (legumain): involved in, IEA; ISO
- Il10 (interleukin 10): acts upstream of or within, IDA PMID:21072211
- Il6 (interleukin 6): acts upstream of or within, IDA PMID:21072211
- Crebbp (CREB binding protein): acts upstream of or within, IDA PMID:21072211
- Nrp1 (neuropilin 1): involved in, IEA; ISO
- Gsk3b (glycogen synthase kinase 3 beta): acts upstream of or within, IDA PMID:21072211
- Bcar1 (breast cancer anti-estrogen resistance 1): involved in, ISO
- Appl1 (adaptor protein, phosphotyrosine interaction, PH domain and leucine zipper containing 1): involved in, IMP PMID:26445298; IEA

GO term: cellular response to hepatocyte growth factor stimulus
Any process that results in a change in state or activity of a cell (in terms of movement, secretion, enzyme production, gene expression, etc.) as a result of a hepatocyte growth factor stimulus.
Identifier: GO:0035729
Synonyms: cellular response to HGF stimulus
Parent terms: is a response to hepatocyte growth factor; is a cellular response to growth factor stimulus
